# negative regulation of stomatal opening

Organism: Arabidopsis thaliana
Source: Gene Ontology annotations
Aspect: biological process
Evidence codes: IEA electronic annotation; IGI genetic interaction; IMP mutant phenotype

Any process that stops, prevents or reduces the frequency, rate or extent of stomatal opening.

Genes annotated directly (4):
- UBC33 (ubiquitin-conjugating enzyme 33): acts upstream of or within, IGI with UBC34, UBC32, UBC33 PMID:30193177 | involved in, IEA
- UBC32 (ubiquitin-conjugating enzyme 32): acts upstream of or within, IGI with UBC34, UBC32, UBC33 PMID:30193177
- UBC34 (ubiquitin-conjugating enzyme 34): acts upstream of or within, IGI with UBC34, UBC32, UBC33 PMID:30193177 | involved in, IEA
- MAPKKK18 (mitogen-activated protein kinase kinase kinase 18): involved in, IMP PMID:26443375

Identifier: GO:1902457
Synonyms: down regulation of stomatal opening; down-regulation of stomatal opening; downregulation of stomatal opening
Parent terms: is a negative regulation of cellular process; is a regulation of stomatal opening
Regulates: negatively regulates stomatal opening
